Organism: Homo sapiens
Source: Gene Ontology annotations
Aspect: molecular function
Evidence codes: TAS traceable author statement

Genes annotated directly (1):
- SLC75A1 (solute carrier family 75 member 1): enables, TAS PMID:8353488

GO term: tetracycline transmembrane transporter activity
Enables the transfer of tetracycline from one side of a membrane to the other. Tetracycline is a broad spectrum antibiotic that blocks binding of aminoacyl tRNA to the ribosomes of both Gram-positive and Gram-negative organisms (and those of organelles).
Identifier: GO:0008493
Synonyms: tetracyclin transporter activity
Parent terms: is a alcohol transmembrane transporter activity
